GO term: RNA polymerase II core promoter sequence-specific DNA binding
Species: Arabidopsis thaliana
Database: Gene Ontology annotations
Description: Binding to a DNA sequence that is part of the core promoter of a RNA polymerase II-transcribed gene.
Identifier: GO:0000979
Parent terms: is a RNA polymerase II transcription regulatory region sequence-specific DNA binding; is a core promoter sequence-specific DNA binding
Aspect: molecular function
Evidence codes: IBA biological aspect of ancestor

Genes annotated directly (2):
- AT1G07480 (Transcription factor IIA, alpha/beta subunit): enables, IBA
- AT5G59230 (transcription factor-like protein): enables, IBA
